Organism: Homo sapiens
Source: Enrichr library Rummagene signatures
Set type: gene sets mined from supplementary tables of open-access papers
Resource: https://rummagene.com/

Labelled down (115):
RPE, TKT, METAP2, PCBP1, RPL36A, ATP2A2, GPS1, TMSB4X, PSPC1, ARIH1, FTH1, ISYNA1, DDOST, PLAA, SND1, HDLBP, NQO2, ADPRS, PIN1, CHKB, SNX2, RTN4, A1BG, ARCN1, VDAC3,
CRYZL1, SBDS, DDX1, TKTL2, CBX3, SH3BGRL, MYH10, RPL30, TARS1, DDX3Y, DYNC1LI1, BOLA2B, AK2, ILF3, GYG1, RPL8, SNX9, XRCC5, SRP9, RPS10, PPP6R1, HSD17B4, NT5C, DDX17, PSMG1,
HDAC6, APP, EIF3H, MTCH2, RPL32, TBCA, LTA4H, ACTL7B, CRLF3, RPS17, XRCC6, NUCLEOLIN, EIF4G1, VPS28, GMPS, TMOD3, LSM8, DNAJA1, CAPG, PURA, SEC22B, MTHFD1, TMEM205, TPM3, ACSL3,
HARS1, G6PD, SPTBN1, PSME2, DYNC1H1, NRBP1, PRPSAP2, DDX39A, NADSYN1, TSN, PGLS, GET3, BOLA2, CAMK4, HUWE1, ACOT8, COX6C, RPEL1, SF3B2, VASP, SPTAN1, PPP6R2, HMGB1, RPS19, DFFA,
THOP1, ATP6V1H, RBBP4, MYO1C, HNRNPU, HNRNPA2B1, EIF3D, HNRNPD, CDC34, FKBP5, EHD1, HSPBP1, ARID4A, EIF4A2, DNAH2

Gene set: PMC8284099-Table 1.XLSX-down-Gene Names
Study: PMC8284099
